Organism: Homo sapiens
Source: miEAA, GO Annotations indirect mature

microRNAs (548):
hsa-miR-193b-3p, hsa-miR-6745, hsa-miR-4719, hsa-miR-570-3p, hsa-miR-19b-2-5p, hsa-miR-7855-5p, hsa-miR-548j-3p, hsa-miR-671-5p, hsa-miR-6129, hsa-miR-34a-5p, hsa-miR-548n, hsa-miR-6873-3p, hsa-miR-3126-3p, hsa-miR-4658, hsa-miR-4667-3p, hsa-miR-30c-5p, hsa-miR-6133, hsa-miR-6721-5p, hsa-miR-376a-5p, hsa-miR-3613-5p, hsa-let-7b-3p, hsa-miR-516a-3p, hsa-miR-328-5p, hsa-miR-544a, hsa-miR-942-5p,
hsa-miR-5702, hsa-miR-34b-3p, hsa-miR-5681a, hsa-miR-27b-3p, hsa-miR-4723-3p, hsa-miR-29b-3p, hsa-miR-2467-5p, hsa-miR-8066, hsa-miR-412-3p, hsa-miR-5195-3p, hsa-miR-5572, hsa-miR-6848-5p, hsa-miR-222-3p, hsa-miR-4705, hsa-miR-1229-3p, hsa-miR-376a-2-5p, hsa-miR-196a-3p, hsa-miR-151a-5p, hsa-miR-488-3p, hsa-miR-3190-3p, hsa-miR-92b-5p, hsa-miR-485-5p, hsa-miR-132-3p, hsa-miR-8077, hsa-let-7a-2-3p,
hsa-miR-6130, hsa-miR-663a, hsa-miR-576-3p, hsa-miR-765, hsa-miR-181b-5p, hsa-miR-4652-5p, hsa-miR-6893-5p, hsa-miR-6814-3p, hsa-miR-18a-5p, hsa-miR-300, hsa-miR-16-5p, hsa-miR-4501, hsa-let-7f-1-3p, hsa-miR-4490, hsa-miR-1275, hsa-miR-30a-5p, hsa-miR-6888-5p, hsa-miR-106b-3p, hsa-miR-6884-5p, hsa-miR-4723-5p, hsa-miR-33b-5p, hsa-miR-6816-5p, hsa-miR-503-3p, hsa-miR-548ac, hsa-miR-214-5p,
hsa-miR-424-3p, hsa-miR-6795-3p, hsa-miR-670-5p, hsa-miR-6749-3p, hsa-miR-6792-3p, hsa-miR-30d-5p, hsa-miR-5698, hsa-miR-5010-5p, hsa-miR-3173-3p, hsa-miR-3158-3p, hsa-miR-4789-5p, hsa-miR-6887-3p, hsa-miR-1303, hsa-miR-3188, hsa-miR-218-5p, hsa-miR-493-5p, hsa-miR-4708-3p, hsa-miR-182-5p, hsa-miR-6766-5p, hsa-miR-6734-3p, hsa-miR-5196-5p, hsa-miR-3180-3p, hsa-miR-381-3p, hsa-miR-1237-5p, hsa-miR-3529-3p,
hsa-miR-6511a-5p, hsa-miR-644a, hsa-miR-31-5p, hsa-miR-548x-3p, hsa-miR-940, hsa-miR-6807-5p, hsa-miR-4520-5p, hsa-miR-6769a-5p, hsa-miR-8085, hsa-miR-1260a, hsa-miR-4277, hsa-miR-6879-5p, hsa-miR-578, hsa-miR-744-5p, hsa-miR-146b-5p, hsa-miR-650, hsa-miR-144-3p, hsa-miR-877-3p, hsa-miR-6735-5p, hsa-miR-6758-5p, hsa-miR-545-5p, hsa-miR-6878-5p, hsa-miR-4710, hsa-miR-216a-5p, hsa-miR-5588-5p,
hsa-miR-7160-5p, hsa-miR-26a-5p, hsa-miR-4721, hsa-miR-1185-2-3p, hsa-miR-516b-3p, hsa-miR-548am-3p, hsa-miR-188-3p, hsa-miR-4768-3p, hsa-miR-3140-5p, hsa-miR-3182, hsa-miR-6803-5p, hsa-miR-98-5p, hsa-miR-5584-3p, hsa-miR-6512-5p, hsa-miR-1185-1-3p, hsa-miR-6868-5p, hsa-miR-4446-5p, hsa-miR-324-3p, hsa-miR-6887-5p, hsa-miR-6876-3p, hsa-miR-3196, hsa-miR-4327, hsa-miR-642b-5p, hsa-miR-335-5p, hsa-miR-92a-3p,
hsa-miR-6870-5p, hsa-miR-425-5p, hsa-miR-7-2-3p, hsa-miR-1295a, hsa-miR-4447, hsa-miR-6499-3p, hsa-miR-23b-3p, hsa-miR-3125, hsa-miR-576-5p, hsa-miR-143-5p, hsa-miR-215-5p, hsa-miR-145-5p, hsa-miR-4467, hsa-miR-3156-3p, hsa-let-7b-5p, hsa-miR-3129-3p, hsa-miR-4741, hsa-miR-126-5p, hsa-miR-4784, hsa-miR-24-3p, hsa-miR-4446-3p, hsa-miR-3920, hsa-miR-4329, hsa-miR-4799-3p, hsa-miR-1827,
hsa-miR-6806-3p, hsa-miR-3177-5p, hsa-miR-29a-3p, hsa-miR-331-3p, hsa-miR-19b-1-5p, hsa-miR-4487, hsa-miR-1182, hsa-miR-4644, hsa-miR-7111-5p, hsa-miR-382-3p, hsa-miR-4743-3p, hsa-miR-6890-3p, hsa-miR-448, hsa-miR-3973, hsa-miR-30b-5p, hsa-miR-3149, hsa-miR-4451, hsa-miR-3672, hsa-miR-548bb-3p, hsa-miR-628-5p, hsa-miR-3175, hsa-miR-548h-3p, hsa-miR-4747-5p, hsa-miR-539-3p, hsa-miR-6088,
hsa-miR-6870-3p, hsa-miR-484, hsa-miR-222-5p, hsa-miR-181a-2-3p, hsa-miR-124-3p, hsa-miR-3692-5p, hsa-miR-363-3p, hsa-miR-25-3p, hsa-miR-611, hsa-miR-615-3p, hsa-miR-6738-3p, hsa-miR-5006-3p, hsa-miR-4779, hsa-miR-873-3p, hsa-miR-4282, hsa-miR-1908-5p, hsa-miR-9500, hsa-miR-206, hsa-miR-3160-3p, hsa-miR-6127, hsa-miR-583, hsa-miR-4663, hsa-miR-548l, hsa-miR-6891-5p, hsa-miR-520f-5p,
hsa-miR-4684-5p, hsa-miR-485-3p, hsa-miR-373-3p, hsa-miR-6790-5p, hsa-miR-4642, hsa-miR-4652-3p, hsa-miR-19a-5p, hsa-miR-507, hsa-miR-4301, hsa-miR-3927-3p, hsa-miR-641, hsa-miR-605-5p, hsa-miR-5088-3p, hsa-miR-4790-5p, hsa-miR-4675, hsa-miR-3158-5p, hsa-miR-656-3p, hsa-miR-6864-3p, hsa-miR-181d-5p, hsa-let-7c-5p, hsa-miR-7843-5p, hsa-miR-4525, hsa-miR-6828-5p, hsa-miR-6795-5p, hsa-miR-6876-5p,
hsa-miR-103a-3p, hsa-miR-6780b-5p, hsa-miR-7106-5p, hsa-miR-203a-5p, hsa-miR-4488, hsa-miR-423-3p, hsa-miR-6889-5p, hsa-miR-367-3p, hsa-miR-548ae-3p, hsa-miR-185-5p, hsa-let-7i-3p, hsa-miR-3618, hsa-miR-374a-5p, hsa-miR-377-3p, hsa-miR-32-5p, hsa-miR-4761-3p, hsa-miR-4260, hsa-miR-92a-2-5p, hsa-miR-490-3p, hsa-miR-4770, hsa-miR-548z, hsa-miR-3185, hsa-miR-7-5p, hsa-miR-3131, hsa-miR-3975,
hsa-miR-199a-5p, hsa-miR-375-3p, hsa-miR-181a-5p, hsa-miR-557, hsa-miR-4666a-3p, hsa-miR-1180-5p, hsa-miR-4665-5p, hsa-miR-5571-5p, hsa-miR-4748, hsa-miR-1205, hsa-miR-17-3p, hsa-miR-7153-5p, hsa-miR-4659b-3p, hsa-miR-30e-5p, hsa-miR-624-3p, hsa-miR-7109-3p, hsa-let-7e-5p, hsa-miR-3944-5p, hsa-miR-10b-5p, hsa-miR-5193, hsa-miR-363-5p, hsa-miR-643, hsa-miR-4695-5p, hsa-miR-4328, hsa-miR-3612,
hsa-miR-6831-5p, hsa-miR-548ap-3p, hsa-miR-432-3p, hsa-miR-619-3p, hsa-miR-506-3p, hsa-miR-199a-3p, hsa-miR-5692a, hsa-miR-6846-5p, hsa-miR-3135b, hsa-miR-26b-5p, hsa-miR-7-1-3p, hsa-miR-548ah-3p, hsa-miR-605-3p, hsa-miR-3179, hsa-miR-7844-5p, hsa-miR-19a-3p, hsa-miR-3680-3p, hsa-miR-15b-5p, hsa-miR-4632-5p, hsa-miR-493-3p, hsa-miR-6797-5p, hsa-miR-4316, hsa-miR-4691-5p, hsa-miR-1252-5p, hsa-miR-3176,
hsa-miR-6861-5p, hsa-miR-324-5p, hsa-let-7g-3p, hsa-miR-223-3p, hsa-miR-6783-5p, hsa-miR-6817-3p, hsa-miR-4518, hsa-miR-885-3p, hsa-miR-3686, hsa-miR-181c-5p, hsa-miR-613, hsa-miR-4656, hsa-miR-450b-5p, hsa-miR-6077, hsa-miR-6777-5p, hsa-miR-8065, hsa-miR-7854-3p, hsa-miR-129-5p, hsa-miR-6769b-3p, hsa-miR-4510, hsa-miR-15a-5p, hsa-miR-1296-5p, hsa-miR-5682, hsa-miR-153-3p, hsa-miR-3613-3p,
hsa-miR-483-5p, hsa-miR-3688-5p, hsa-miR-1293, hsa-miR-4271, hsa-miR-19b-3p, hsa-miR-1294, hsa-miR-1909-3p, hsa-miR-4659a-3p, hsa-miR-6751-5p, hsa-miR-873-5p, hsa-miR-1260b, hsa-miR-4755-5p, hsa-miR-409-3p, hsa-miR-6895-5p, hsa-miR-143-3p, hsa-miR-139-5p, hsa-miR-6516-5p, hsa-miR-6756-5p, hsa-miR-3617-5p, hsa-let-7f-5p, hsa-miR-4436b-3p, hsa-miR-1226-5p, hsa-miR-4768-5p, hsa-miR-7113-5p, hsa-miR-450a-2-3p,
hsa-miR-138-2-3p, hsa-miR-7109-5p, hsa-miR-7162-3p, hsa-miR-7162-5p, hsa-miR-486-3p, hsa-miR-1287-5p, hsa-miR-626, hsa-miR-876-3p, hsa-miR-200c-3p, hsa-miR-6885-5p, hsa-miR-101-3p, hsa-miR-4726-5p, hsa-miR-455-3p, hsa-miR-4725-3p, hsa-miR-1910-3p, hsa-miR-525-3p, hsa-let-7a-5p, hsa-miR-320a-3p, hsa-miR-1249-5p, hsa-miR-6872-5p, hsa-miR-204-5p, hsa-miR-92b-3p, hsa-miR-937-5p, hsa-miR-524-3p, hsa-miR-1251-3p,
hsa-miR-6787-5p, hsa-miR-378a-3p, hsa-miR-589-5p, hsa-miR-548aq-3p, hsa-miR-195-5p, hsa-miR-192-5p, hsa-miR-6856-5p, hsa-miR-4483, hsa-miR-212-3p, hsa-miR-4474-3p, hsa-miR-4695-3p, hsa-miR-1200, hsa-miR-3191-3p, hsa-miR-6128, hsa-miR-544b, hsa-miR-4528, hsa-miR-6770-3p, hsa-miR-1307-3p, hsa-miR-151b, hsa-miR-4303, hsa-miR-3128, hsa-miR-3976, hsa-miR-6752-3p, hsa-miR-6748-5p, hsa-miR-6808-5p,
hsa-miR-6830-5p, hsa-miR-342-5p, hsa-miR-2681-5p, hsa-miR-6833-3p, hsa-miR-320d, hsa-miR-4324, hsa-miR-5583-5p, hsa-miR-3180, hsa-miR-6071, hsa-miR-4429, hsa-miR-221-3p, hsa-miR-3916, hsa-miR-6760-5p, hsa-miR-3928-5p, hsa-miR-1184, hsa-miR-6772-5p, hsa-miR-6507-3p, hsa-miR-374b-5p, hsa-miR-146a-5p, hsa-miR-1266-5p, hsa-miR-191-3p, hsa-miR-192-3p, hsa-miR-99a-5p, hsa-miR-4306, hsa-miR-6134,
hsa-miR-561-5p, hsa-miR-4793-3p, hsa-miR-543, hsa-miR-664a-3p, hsa-miR-125b-5p, hsa-miR-3611, hsa-miR-93-3p, hsa-miR-6748-3p, hsa-miR-891a-3p, hsa-miR-3202, hsa-miR-135b-3p, hsa-miR-6872-3p, hsa-miR-4533, hsa-miR-6875-3p, hsa-miR-558, hsa-miR-520h, hsa-miR-21-5p, hsa-miR-18a-3p, hsa-miR-328-3p, hsa-let-7a-3p, hsa-miR-6810-5p, hsa-miR-326, hsa-miR-98-3p, hsa-miR-100-5p, hsa-miR-296-3p,
hsa-miR-3130-3p, hsa-miR-609, hsa-miR-1226-3p, hsa-miR-205-3p, hsa-miR-155-5p, hsa-miR-329-5p, hsa-miR-6722-3p, hsa-miR-33a-5p, hsa-miR-4720-5p, hsa-miR-3615, hsa-miR-6840-3p, hsa-miR-6728-3p, hsa-miR-802, hsa-miR-3659, hsa-miR-6510-3p, hsa-miR-623, hsa-miR-4640-5p, hsa-miR-3183, hsa-miR-196a-5p, hsa-miR-4472, hsa-miR-4697-5p, hsa-miR-194-5p, hsa-miR-302c-5p, hsa-miR-4499, hsa-miR-1256,
hsa-miR-107, hsa-miR-320c, hsa-miR-186-5p, hsa-miR-665, hsa-miR-6730-5p, hsa-miR-211-5p, hsa-miR-3910, hsa-miR-548aj-3p, hsa-miR-602, hsa-miR-4476, hsa-miR-6769b-5p, hsa-miR-548aa, hsa-miR-585-5p, hsa-miR-4699-5p, hsa-miR-6873-5p, hsa-let-7f-2-3p, hsa-miR-3143, hsa-miR-3616-3p, hsa-miR-1-3p, hsa-miR-3144-5p, hsa-miR-6823-5p, hsa-miR-3150b-3p, hsa-miR-4750-3p, hsa-miR-29a-5p, hsa-miR-8063,
hsa-miR-3912-3p, hsa-miR-4289, hsa-miR-7110-3p, hsa-miR-1290, hsa-miR-127-5p, hsa-miR-6731-5p, hsa-miR-4464, hsa-miR-520g-3p, hsa-miR-6867-5p, hsa-miR-4698, hsa-miR-4477a, hsa-miR-3664-3p, hsa-miR-4649-3p, hsa-miR-4774-5p, hsa-miR-548d-3p, hsa-miR-93-5p, hsa-miR-320b, hsa-miR-7114-3p, hsa-miR-552-5p, hsa-miR-203a-3p, hsa-miR-7111-3p, hsa-miR-548t-3p, hsa-miR-6859-5p

microRNA set: regulation of G0 to G1 transition (GO:0070316)
